# Lung v1-L2-Artery

Organism: Homo sapiens
Source: Enrichr library Azimuth 2023
Set type: marker genes of a cell type
Resource: https://azimuth.hubmapconsortium.org/

Genes (9):
ARGLU1 BMX EFNB2 EPAS1 FBLN5 GJA5 HEY1 PTPRB SEMA3G
